Gene set: BE-13
Species: Homo sapiens
Database: Harmonizome dataset GDSC Cell Line Gene Expression Profiles
Set type: cell line
Association: gene-cell line associations by differential expression of gene across cell lines
Measurement: gene expression by microarray

High expression (281):
POLG, SIGLEC6, PBX2, CNOT6, BCL2L14, AMPD3, LRP2BP, ZKSCAN3, SEC31B, C9, HIRA, NKX2-5, GMFG, CYP4F2, ERC1, ZSCAN5A, PRORP, ITM2A, SH2D1A, CCR8, MTF2, GAB2, GIMAP6, SKAP1, TRA,
ICOS, CHFR, GIMAP5, COPS4, KIR3DL2, KIR2DL3, ITGAE, ETV6, ING2, ZNF211, ZNF219, XPNPEP2, IQCC, GPI, UGP2, CD3D, GABPB2, SCD5, NDUFB6, ATP5MG, KIR2DL2, GLRX5, NUCB2, TRAT1, P2RY10,
XRCC1, PDE6G, PTEN, UGT2A1, SLIT1, CHI3L2, CASP8, TSPAN7, ZNF85, EVL, SRPK2, IKZF4, PRKCQ, IGSF9B, FBXL12, R3HDM1, PSMA1, CD96, TTC22, FSHB, CLINT1, CD6, IFNA17, NOP53, ZNF671,
RANBP3, GRAP2, KIR2DS2, GNA15, PTP4A2, ZNF175, ARHGAP15, KIR3DL3, NXF1, ELOVL5, LCT, PMS2P2, CMAHP, GRK3, CASP6, MTO1, SIVA1, KIR3DL1, MRPL57, ALG9, THYN1, MAPK14, OMG, MS4A12, EPHB6,
CCNK, EIF3FP2, MAD1L1, CRISP1, LDHC, PTGDR, NFE2, FRG1, CTSW, ZNF428, PZP, SF3B1, PIK3R5, DENND2D, RASL10A, IL32, ZNF184, NGLY1, ZBTB16, CEP57, NDUFB3, RANBP6, H4C13, DNAJC9, ICAM3,
FAU, LCMT1, GPATCH1, RPGR, PRKACB, PPP6R2, ARL4C, CDHR1, TRDMT1, KIR2DS5, RCC1, ZNF273, RIN3, AFF2, UXT, ENPEP, CISH, ITK, LOC390998, CD3G, SEPTIN6, MACROH2A1, SLC9A5, ZNF22, LRIT1,
MPP1, PMS2P1, YY1, TAF15, STIM1, KCNQ4, MKS1, IGSF6, GRIN1, STAT5B, DNTT, SNX15, ITGAL, XKR8, CD7, RPL10L, LUC7L, GTF3A, PGGHG, SLC24A2, DHX35, KRT2, ACTR5, GAL3ST4, ALDH1A2,
EIF3F, HEMK1, ZNF44, FCN2, P2RY4, ANP32CP, EEF1B2, HHEX, SIGLEC8, NUP98, ZNF135, LSM2, PRG3, CCKAR, CNTN5, STAT5A, CD28, POMC, BNIP3L, BMP2K, MTHFR, CENPU, ARPP21, FCHSD2, MMP25,
TSHR, CD3E, TSPAN32, BDH2, USP15, LEF1, S1PR4, TFDP2, NEK7, KLHDC4, DHX58, PVRIG, ATXN8OS, SIGLEC7, TAS2R9, RPL22, VIPR2, ARFGAP3, TTC31, FAM117A, RAD51, MASP2, USPL1, SGF29, GZMM,
CCDC15, NINJ2, F8, BTF3, ZNF14, JAM3, TGM4, JARID2, RPL10, SLC4A5, KLHL26, RCBTB2, TCF7, ANKRD53, ARHGEF1, CELA3A, ZNF26, UBASH3A, SAMSN1, RB1, ZNF134, FGF22, CCL19, LCK, TERT,
CD84, PODNL1, NAT8B, TBX1, TFR2, INSL3, CDK6, OR2S2, TTLL1, PRX, PPM1H, MYH1, KCNQ1DN, UBA52, TUBAL3, CD5, MAL, NSA2, KRT1, IGFBP2, RHOG, LYL1, NDUFS3, CTNNBL1, GNAT2,
RCE1, PRMT8, LAIR1, COPS7B, CTR9, ITGA4

Low expression (175):
UBAC1, CTNNAL1, DYNC1I2, REEP5, ARHGEF12, GLCE, PYCR1, RNF41, FUBP3, TPRA1, ARFIP1, ENTR1, GPD1L, CTTN, VCL, MAOA, TRIB1, SETX, SRGAP2, CDC42EP4, ANKMY1, ERI2, SPTLC1, OSBPL1A, KLF11,
NCS1, MGAT4B, HIP1, FA2H, MBNL2, ZER1, ECPAS, SKAP2, GALNT11, SDC1, AK1, PLS3, SIK2, KRT18, TEAD1, TFCP2, KLF9, COTL1, STXBP6, B4GALT2, UBL4A, ALOX12, PPP1R26, RAB13, ATG7,
SEPTIN10, PCBD1, BICRA, SPATA20, PEA15, YTHDF3, NFKB1, DOCK4, ALDH3A2, BLVRB, EIF6, FLAD1, TPST2, LGR4, PSMD5, VAPB, SLC27A3, FBXW7, AFAP1, ENC1, SPATS2L, KLHL2, FEM1C, SNX9, ZNHIT2,
PALS2, SCRN1, SUOX, PTPN12, SMPDL3A, CYFIP1, LYN, CTNND1, BICD2, NHLRC2, TNS3, PLEKHG6, EFHC1, TRIM44, TBC1D17, TRIM32, FNDC3B, EN1, FBXL4, GART, MMP1, TNFRSF10B, ECE1, ZBTB43, NIPAL2,
MARCHF3, GRAMD2B, NXPH4, SPAG4, BCAS3, IL6ST, FBXL7, PCLO, APP, ADAM9, COPS7A, TOMM34, HOXC8, EHD4, ZSCAN12, CARD10, ANTXR1, TTC13, GPATCH3, PLK2, DUSP3, ASAP2, BCAS4, MAPK9, KIF1C,
SORBS1, RBFOX2, BTD, AFG3L2, MANEA, SLC20A2, ACSL1, KLHL29, PRRC2B, MYLIP, ITGAV, SCRN3, TMEM45A, FRY, ANXA5, HIVEP1, PDE6C, TPCN1, DENND5A, MRPS2, CALB1, FADD, NR1D2, UBTD1, GGA2,
GRM6, SPAG1, SOCS3, BPNT2, LAMTOR2, ZNF532, TYW2, KLF2, PLPP3, PLOD1, TTLL4, BMP2, PRRG2, ABCB6, GRINA, F12, YAP1, ART1, COL5A2, MSMO1, STAM2, TDRKH, C1GALT1C1, GORASP1, EIF5A
